Organism: Homo sapiens
Source: Enrichr library DisGeNET
Set type: genes associated with a disease
Resource: https://www.disgenet.org

Genes (14):
TPT1, ROBO1, RRAS, KIAA0319, KIAA0319L, PCDH11X, CEP63, TMED10, DIP2A, CDK5R1, PTGES3, DYX8, DNAAF4, DCDC2

Gene set: Developmental reading disorder
